# cervix uteri carcinoma in situ

Organism: Rattus norvegicus
Source: Rat Genome Database disease ontology annotations
Evidence codes: ISO sequence orthology

An uterus carcinoma in situ that is located in the uterine cervix.

Genes annotated directly (49):
- Ccng1 (cyclin G1): ISO PMID:16845792
- Cdk4 (cyclin-dependent kinase 4): disease progression, ISO PMID:18301453
- Cadm1 (cell adhesion molecule 1): severity, ISO PMID:17009984
- Rela (RELA proto-oncogene, NF-kB subunit): disease progression, ISO PMID:16850495
- Csf1r (colony stimulating factor 1 receptor): disease progression, ISO PMID:18565574
- Vegfa (vascular endothelial growth factor A): ISO PMID:19723043
- Tlr9 (toll-like receptor 9): disease progression, ISO PMID:17440926
- Tert (telomerase reverse transcriptase): disease progression, ISO PMID:17644806
- Pten (phosphatase and tensin homolog): ISO PMID:17672936
- Hdac1 (histone deacetylase 1): ISO PMID:19147762
- Cdkn2a_v1: ISO PMID:17415114; ISO PMID:17910346
- Hdac2 (histone deacetylase 2): ISO PMID:19147762
- Ctnna1 (catenin alpha 1): disease progression, ISO PMID:11161853
- Cdh1 (cadherin 1): ISO PMID:17894941
- Xiap (X-linked inhibitor of apoptosis): ISO PMID:18325467
- Mlh1 (mutL homolog 1): ISO PMID:15807307
- Faslg (Fas ligand): ISO PMID:17433060
- Srsf1 (serine and arginine rich splicing factor 1): disease progression, ISO PMID:19718710
- Mmp2 (matrix metallopeptidase 2): disease progression, ISO PMID:16619570
- Adam9 (ADAM metallopeptidase domain 9): ISO PMID:19473694
- Skp2 (S-phase kinase associated protein 2): severity, ISO PMID:19094580
- Phb1 (prohibitin 1): ISO PMID:16426920
- Cd274 (CD274 molecule): severity, ISO PMID:23521696
- Thrb (thyroid hormone receptor beta): ISO PMID:11483913
- Top2a (DNA topoisomerase II alpha): ISO PMID:19051821
- RT1-Db1 (RT1 class II, locus Db1): ISO PMID:10073700; ISO PMID:15458897; ISO PMID:18351579
- Mir21 (microRNA 21): ISO PMID:26010154
- Terc (telomerase RNA component): disease progression, ISO PMID:15793301
- Msh2 (mutS homolog 2): ISO PMID:15807307
- Cdkn1a (cyclin-dependent kinase inhibitor 1A): ISO PMID:9546362
- Pdcd1 (programmed cell death 1): severity, ISO PMID:23521696
- Hdac6 (histone deacetylase 6): ISO PMID:19147762
- Tp63 (tumor protein p63): disease progression, ISO PMID:16804722
- Cdkn2a (cyclin-dependent kinase inhibitor 2A): ISO PMID:16778587; ISO PMID:17415114; ISO PMID:17910346 | disease progression, ISO PMID:16406113
- Bcl2 (BCL2, apoptosis regulator): disease progression, ISO PMID:18561741
- Rb1 (RB transcriptional corepressor 1): ISO PMID:18234283
- Mgp (matrix Gla protein): ISO PMID:17960611
- Ccnd1 (cyclin D1): ISO PMID:18301453
- Cd46 (CD46 molecule): ISO PMID:9358772
- Cdkn1b (cyclin-dependent kinase inhibitor 1B): disease progression, ISO PMID:18301453
- Stat3 (signal transducer and activator of transcription 3): ISO PMID:17110342 | disease progression, ISO PMID:16005944
- Cdkn2b (cyclin-dependent kinase inhibitor 2B): ISO PMID:17632454
- Dlg1 (discs large MAGUK scaffold protein 1): ISO PMID:15221964
- Igfbp3 (insulin-like growth factor binding protein 3): ISO PMID:14675666; ISO PMID:17709267
- Ccne1 (cyclin E1): ISO PMID:18301453
- Brca1 (BRCA1, DNA repair associated): ISO PMID:10442317
- Il1b (interleukin 1 beta): susceptibility, ISO PMID:25893807
- Tp73 (tumor protein p73): disease progression, ISO PMID:11870517
- Ptgs2 (prostaglandin-endoperoxide synthase 2): disease progression, ISO PMID:18565574

Identifier: DOID:8991
Synonyms: carcinoma in situ of cervix; carcinoma in situ of uterine cervix; carcinoma of cervix stage 0; cervical intraepithelial neoplasia; Cervical Intraepithelial Neoplasia, Grade III; cervical intraepithelial neoplasia grade III with severe dysplasia
Parent terms: is a Uterine Cervical Neoplasms; is a uterus carcinoma in situ
